neutral lipid catabolic process
Candida albicans SC5314, Gene Ontology annotations

The chemical reactions and pathways resulting in the breakdown of neutral lipids, lipids only soluble in solvents of very low polarity.

Identifier: GO:0046461
Synonyms: neutral lipid breakdown; neutral lipid catabolism; neutral lipid degradation
Parent terms: is a neutral lipid metabolic process
Child terms with annotated genes: acylglycerol catabolic process (4)
Aspect: biological process
Evidence codes: IBA biological aspect of ancestor

Genes annotated directly (1):
- ATG15 (triglyceride lipase): involved in, IBA

Further genes annotated to more specific terms (4):
AYR1, AYR2, CAALFM_C202820CA, CAALFM_C304350CA
